Organism: Caenorhabditis elegans
Source: Gene Ontology annotations
Aspect: biological process
Evidence codes: IBA biological aspect of ancestor; IDA direct assay; IEA electronic annotation

Genes annotated directly (3):
- cyc-2.1 (Cytochrome c 2.1): involved in, IDA PMID:2173902
- fdx-2 (2Fe-2S ferredoxin-type domain-containing protein): involved in, IBA
- let-721 (Electron transfer flavoprotein-ubiquinone oxidoreductase, mitochondrial): involved in, IEA; IBA

Genes annotated directly: involved in, IEA (5):
sdha-2, ctc-2, sdha-1, ndub-3, lpd-5

Further genes annotated to more specific terms (50):
- C14B9.10 (Complex III subunit 9)
- C16A3.5 (NADH dehydrogenase)
- cox-4 (Cytochrome c oxidase subunit 4)
- cox-5A (Cytochrome c oxidase subunit 5A, mitochondrial)
- cox-5B (COX5B-domain-containing protein)
- cox-6A (Cytochrome c oxidase subunit 6A, mitochondrial)
- cox-7C (Cytochrome c oxidase polypeptide VIIc)
- ctc-1
- ctc-3
- cyc-1 (Cytochrome c domain-containing protein)
- cyc-2.2 (putative cytochrome c 2.2)
- CYTB (cytochrome b)
- F45H10.2 (Cytochrome b-c1 complex subunit 8)
- gas-1 (putative NADH dehydrogenase)
- isp-1 (Cytochrome b-c1 complex subunit Rieske, mitochondrial)
- mev-1 (Succinate dehydrogenase cytochrome b560 subunit, mitochondrial)
- ND1 (NADH dehydrogenase subunit 1)
- ND2 (NADH dehydrogenase subunit 2)
- ND3 (NADH dehydrogenase subunit 3)
- ND4 (NADH dehydrogenase subunit 4)
- ND5 (NADH dehydrogenase subunit 5)
- ND6 (NADH dehydrogenase subunit 6)
- ndfl-4
- ndua-1 (NADH dehydrogenase)
- ndua-13 (NADH dehydrogenase)
- ndua-2 (NADH dehydrogenase)
- ndua-5 (putative NADH dehydrogenase)
- ndua-7 (NADH dehydrogenase)
- ndua-8 (NADH dehydrogenase)
- ndub-2 (putative NADH dehydrogenase)
- ndub-6 (NADH dehydrogenase)
- nduc-2 (NADH dehydrogenase)
- nduf-2.2 (Complex I-49kD)
- nduf-5 (NADH dehydrogenase)
- nduf-6 (putative NADH dehydrogenase)
- nduf-7 (putative NADH dehydrogenase)
- ndus-8 (putative NADH dehydrogenase)
- nduv-2 (putative NADH dehydrogenase)
- nuo-1 (NADH dehydrogenase)
- nuo-2 (NADH dehydrogenase)
- nuo-3 (NADH dehydrogenase)
- nuo-4 (Deoxynucleoside kinase domain-containing protein;NADH dehydrogenase)
- nuo-5 (NADH-ubiquinone oxidoreductase 75 kDa subunit, mitochondrial)
- R07E4.3 (Cytochrome b-c1 complex subunit 8)
- sdhb-1 (Succinate dehydrogenase)
- sdhd-1 (Putative succinate dehydrogenase)
- T02H6.11 (Cytochrome b-c1 complex subunit 7)
- T27E9.2 (Cytochrome b-c1 complex subunit 6)
- ucr-11 (Cytochrome b-c1 complex subunit 10)
- Y57A10A.29 (Succinate dehydrogenase assembly factor 2, mitochondrial)

GO term: electron transport chain
A process in which a series of electron carriers operate together to transfer electrons from donors to any of several different terminal electron acceptors.
Identifier: GO:0022900
Parent terms: is a generation of precursor metabolites and energy
Child terms with annotated genes: respiratory electron transport chain (57); P450-containing electron transport chain (1)
